# eye photoreceptor precursor cell

Organism: Drosophila melanogaster
Source: FlyBase phenotype annotations (phenotypic class, or the anatomical structure affected)

Immature neuron of the eye disc that will develop into one of the photoreceptors (R1-R8) of the adult eye.

Genes whose perturbation gives this phenotype (1):
- fzr (fizzy-related): fzr<B> (larval stage, somatic clone - tissue specific) PMID:34788397

Further genes annotated to more specific terms (1):
mbt

Identifier: FBbt:00048002
Synonyms: developing photoreceptor; future photoreceptor; immature eye photoreceptor
Parent terms: is a larval neuron; is a immature neuron; part of ommatidial precursor cluster
Child terms with annotated genes: photoreceptor R2 precursor cell (1); photoreceptor R3 precursor cell (1); photoreceptor R4 precursor cell (1); photoreceptor R5 precursor cell (1)
